Organism: Sus scrofa
Source: Gene Ontology annotations
Aspect: biological process
Evidence codes: IBA biological aspect of ancestor

Genes annotated directly (1):
- BEGAIN (brain enriched guanylate kinase associated): involved in, IBA

GO term: evoked excitatory postsynaptic potential
A process that leads to a temporary increase in postsynaptic potential due to the flow of positively charged ions into the postsynaptic cell induced by the evoked release of many vesicles of excitatory neurotransmitter at the synapse.
Identifier: GO:0098817
Parent terms: is a excitatory postsynaptic potential
